Organism: Homo sapiens
Source: Enrichr library HuBMAP ASCTplusB augmented 2022
Set type: marker genes of a cell type
Resource: https://hubmapconsortium.github.io/ccf-asct-reporter/

Genes (102):
ABCA6, ABCA8, ABCA9, ACOT11, ACSM2A, ACSM2B, ACTA2, ADAMTSL2, ADCY4, ADH1B, AFAP1L1, AKR7L, ALDH1L1, ALDH8A1, ARHGEF15, ASPA, C7, CAVIN1, CCN2, CD163, CD34, CHST3, CLEC3B, CMKLR1, CNN1,
COL15A1, CPQ, CRIP2, CSF1R, CSRP1, CUBN, CYP4A11, CYP4F12, DMGDH, DNASE1L3, ECM2, EFEMP2, ELN, EMCN, ENG, ENPP6, ESR1, EXOC3L2, FHL5, FKBP9, FMO3, FMO5, G6PC1, GALNT15, GGT5,
HNF4A, IGF1, IGFBP4, IRAG1, KANK2, KCNK10, KCNMB1, LTBP2, MCAM, MGP, MTMR11, MYH11, MYL9, NFASC, NOS1, NOTCH4, NTRK3, PARVA, PCK1, PDIA5, PLEKHD1, PLIN5, PLN, PPP2R2B, PRELP,
PTGIR, PTPRB, RBPMS, RERGL, RNF152, ROBO4, RP11-690G19.4, SELP, SEPTIN4, SLC14A1, SLC2A5, SLC5A1, SLC5A10, SLC5A12, SLC5A9, SLCO2B1, SPARCL1, SYNPO2, TAGLN, TEK, TNS1, TNS3, TRAM2, TRPM3, UPB1,
VAMP5, WFDC1

Gene set: Renal Interstitial pericyte - Kidney
